Organism: Xenopus tropicalis
Source: Gene Ontology annotations
Aspect: molecular function
Evidence codes: IBA biological aspect of ancestor; IEA electronic annotation

Genes annotated directly (2):
- gch1: enables, IEA; IBA
- gch1l: enables, IBA

GO term: GTP cyclohydrolase I activity
Catalysis of the reaction: GTP + H2O = 7,8-dihydroneopterin 3'-triphosphate + formate + H+.
Identifier: GO:0003934
Parent terms: is a GTP cyclohydrolase activity
